Organism: Xenopus laevis
Source: Xenbase phenotype annotations

Genes whose perturbation gives this phenotype (11):
- bmp4.L (bone morphogenetic protein 4 L homeolog): mRNA injection PMID:33149137
- bmp4.S (bone morphogenetic protein 4 S homeolog): mRNA injection PMID:33149137
- eps15l1.L (epidermal growth factor receptor pathway substrate 15-like 1 L homeolog): mRNA injection PMID:22724065
- eps15l1.S (epidermal growth factor receptor pathway substrate 15-like 1 S homeolog): mRNA injection PMID:22724065
- ror2.L (receptor tyrosine kinase like orphan receptor 2 L homeolog): morpholino injection PMID:26499793
- ror2.S (receptor tyrosine kinase like orphan receptor 2 S homeolog): morpholino injection PMID:26499793
- rspo2.L (R-spondin 2 L homeolog): morpholino injection PMID:33149137
- rspo2.S (R-spondin 2 S homeolog): morpholino injection PMID:33149137
- smad1.L (SMAD family member 1 L homeolog): morpholino injection PMID:26548531
- smad1.S (SMAD family member 1 S homeolog): morpholino injection PMID:26548531
- xiap.L (X-linked inhibitor of apoptosis L homeolog): morpholino injection PMID:22304967

Phenotype: wholly ventralized embryo
A wholly ventralized embryo.
Identifier: XPO:0133344
